GO term: UDP-glucuronate biosynthetic process
Species: Xenopus tropicalis
Database: Gene Ontology annotations
Description: The chemical reactions and pathways resulting in the formation of UDP-glucuronate, a substance composed of glucuronic acid in glycosidic linkage with uridine diphosphate.
Identifier: GO:0006065
Synonyms: UDP-glucuronate anabolism; UDP-glucuronate biosynthesis; UDP-glucuronate formation; UDP-glucuronate synthesis
Parent terms: is a nucleotide-sugar biosynthetic process; is a carboxylic acid biosynthetic process; is a UDP-glucuronate metabolic process
Aspect: biological process
Evidence codes: IEA electronic annotation

Genes annotated directly (2):
- ugdh (UDP-glucose 6-dehydrogenase): acts upstream of or within, IEA
- ugdhl (UDP-glucose dehydrogenase like): acts upstream of or within, IEA
